GO term: D-lactate dehydrogenase (NAD+) activity
Species: Arabidopsis thaliana
Database: Gene Ontology annotations
Description: Catalysis of the reaction: (R)-lactate + NAD+ = H+ + NADH + pyruvate.
Identifier: GO:0008720
Parent terms: is a D-lactate dehydrogenase activity; is a (2R)-2-hydroxyacid dehydrogenase (NAD+) activity
Aspect: molecular function
Evidence codes: IBA biological aspect of ancestor; IMP mutant phenotype

Genes annotated directly (1):
- AT5G06580 (FAD-linked oxidases family protein): enables, IMP PMID:22155004; IBA
